# ZSCAN9 (zinc finger and SCAN domain containing 9)

Organism: Homo sapiens
Source: ChEA3 tissue library, lung
Content: genes co-expressed with the factor in samples of this tissue

Co-expressed genes (300):
NFXL1 CHCHD2P11 RP11-168A11.4 COX7BP1 CRYBA2 CYCSP51 RP11-758I14.3 ZSCAN26 RP11-541M12.3 AC083863.5 RP4-725G10.4 KB-1562D12.3 RPS24P17 EI24P2 RPSAP15 OR7D4 C18ORF21 HMGB3P22 RP11-570P14.1 RP11-342F17.1 HNRNPA1P16 RP11-318C24.1 PTP4A1P7 KRTDAP TTC23L
RP11-63K6.1 AC097721.1 ABITRAM TAF11 SERPINB4 KRT8P22 PSMG1 MSANTD4 ZNF547 RAN GPATCH4 ATP5F1CP1 RANP6 RP11-366M4.11 PPIL1 RIOK1 RPP21 NAT1 EXOSC4 WFIKKN1 UTP18 G2E3 MTCO1P18 C8orf33 FASTKD2
ZNF614 TRMT61B ACTL6A CENPW ORC5 ZUP1 PIGU SMIM17 RPL7AP57 HMGB1P11 FANCL BYSL SEC61A2 CHTOP PARP2 PCID2 CHCHD6 RP11-792A8.1 PTRH2 AK6 PUM3 HMGN2P40 COIL RPL7P8 RP13-444K19.1
SAP30BP SLC67A1-AS LSM7 MTX2 SSB EIF3H MAFIP CBX3P9 PLAC1 SLC35F2 HAUS7 YAE1 ALOX12B RP11-212D19.4 ABT1 NUDCD1 EIF3M LRRC61 RAE1 PTPDC1 FARSA MRPL50 RP11-552F3.12 EIF2S2P3 MPHOSPH10
FAM86JP IQCB2P GPS1 BTF3L4P2 AC005077.8 MRPL58 RPF2 KRT8P13 RPL5P4 MRPL27 FARSB NOC3L KRT8P3 BEX2 BZW2 HSP90AB1 RANBP6 NME1 RP11-408P14.1 MICU2 ZNF134 SIRT6 COA4 RPL26L1 RP1-13D10.3
TOP1MT AC016577.1 RPL10A RP11-646D13.1 EIF6 ZHX1-C8orf76 SNRPC ABCA11P PET117 RPL30 TWF1P1 RP11-571F15.3 B4GALT2 ALG1L8P MTNAP1 AL022067.1 STRA13 RPP40 EIF3E MTND2P32 PUF60 TRIM27 BUD13 TBP RBP1
TMEM216 VWDE ATG12P2 EBAG9 THOC1 METTL5 ZNF649 RP11-491H9.3 EXOSC7 MRPL35 PSMB1 DCAF13 RP11-62J1.3 GRPEL1 RNMT TIMCC CIAO1 MEX3A JPT1 OCIAD2 SS18L1 TMEM267 NELFE UQCC2 SLC20A1
NIFK AASDHPPT PINX1 ECE2 HMGB1P20 ZNF443 XRCC5 NDUFAF2 KRT18P11 SF3A3 RPS10 PSMC5 NDUFA10 RP11-77G22.2 CCT8 EIF2B1 MTMR4 ABCE1 FASTKD3 POLR1F CEP72 ZNF300 TEFM CCDC167 QRSL1P1
MRFAP1L1 ST13P13 ERGIC3 BTF3L4 GPN1 MPHOSPH6 PTMA RP11-208G20.2 RNF114 ZNF696 CALM2P3 PAFAH1B3 CTC-287O8.1 MTCH2 HTATSF1 EEF1E1 XPO5 RPL23AP85 ITPA SNRPE TRIAP1 RPL5P22 EIF3D NDUFS3 RPL7P6
SRPK1 RP11-163E9.1 PSPC1 KIF22 RPL6 RP9P AC068522.4 ZNF559-ZNF177 ZG16B HMGN1P10 SLC30A9 TMEM177 KRT18P42 MYL12BP1 BCS1L MMADHC EXOSC5 RP11-568J23.1 METTL23 PPIA AC079250.1 POLG2 FAM185A SEPTIN7P7 ATAT1
PEX3 KRT18P17 DPY30 NGDN NOL7 PHF19 C11orf98 MAGEF1 UBR7 EXOSC9 ASB16 NIF3L1 HMGB3P17 SDHDP2 POLR1B MTCYBP4 KAT14 PDZD11 ZFP62 MARCKSL1 MTERF3 CALM2 UCKL1 ZNF602P PSPHP1
MDH1 PPAT MRPS26 HMGN2P31 ANAPC10 CKS1BP3 RPL13AP23 RP11-65E22.2 SLC37A4 MRPL15 ATP5PO HIBADH DHX35 DCTN3 NOP16 ZNF92 TRMT10C CTB-47B11.1 UNC50 SSBP1 SF3B6 RPL23P2 NR2C2AP BCCIP SIKE1
